Organism: Xenopus tropicalis
Source: Gene Ontology annotations
Aspect: biological process
Evidence codes: IBA biological aspect of ancestor; IEA electronic annotation

Genes annotated directly: acts upstream of or within, IEA | involved in, IBA (8):
42sp50, eef1a1, eef1a1o, eef1a2, eef1b2, eef1d, eef1g, eif5a2

Genes annotated directly: acts upstream of or within, IEA (6):
- rplp2l (60s acidic ribosomal protein p2 like)
- gfm1
- rplp2 (ribosomal protein lateral stalk subunit P2)
- rplp1 (ribosomal protein, large, P1)
- tufm
- tsfm

Genes annotated directly: involved in, IBA (4):
- eef2.2
- gtpbp1 (GTP binding protein 1)
- gtpbp2 (GTP binding protein 2)
- eef2

Further genes annotated to more specific terms (17):
klhdc10, secisbp2, hbs1l, rack1, eefsec, rnf25, pelo, ltn1, usp10, trnau1ap, secisbp2l, saysd1, trip4, sepsecs, znf598, skic8, nemf

GO term: translational elongation
The successive addition of amino acid residues to a nascent polypeptide chain during protein biosynthesis.
Identifier: GO:0006414
Synonyms: translation elongation
Parent terms: is a macromolecule biosynthetic process; part of translation
Child terms with annotated genes: cytoplasmic translational elongation (14); translational readthrough (5); mitochondrial translational elongation (3)
